Organism: Homo sapiens
Source: DoRothEA, low-confidence levels D and E
Confidence scale: A (highest, curated) to E (lowest, predicted from motifs or co-expression)

Confidence E, positive mode of regulation (399):
AAAS, ABCD1, ABHD11, ABHD5, ABR, ACADS, ACBD4, ACTR1B, ACTR2, ADCY5, ADHFE1, AJM1, AKT2, ALKBH3, ALKBH7, AMD1, AMDHD2, ANAPC2, AP5S1, APOM, ARAF, ARCN1, ARF4, ARF5, ARFGAP2,
ARHGAP33, ARMC5, ARVCF, ASB16, ASL, ATG4D, ATP5MC2, AZIN1, BCAT2, BCL7B, BEND5, BOLA1, BORCS8, BRD9, BZW1, C11orf68, C14orf93, C2orf69, C8orf82, CACFD1, CACTIN, CANX, CAPRIN1, CASP9, CCDC106,
CCDC47, CCDC71, CCER2, CCT8, CDIPT, CDK9, CFAP410, CHCHD5, CHCHD7, CHMP6, CIRBP, CKAP4, CKB, CLDND2, CLTRN, CLYBL, COL7A1, COMMD4, COPA, COPS7A, COQ10A, COQ8A, CORO6, CPSF2, CRTC1,
CSDC2, CSF1, CSNK1A1, CTDSP1, CTF1, CTNNBIP1, CUEDC1, CWF19L1, CYB5B, CYB5D2, CYB5R1, DCAF11, DCAF15, DCAF8, DDX21, DECR2, DGCR2, DHRS12, DHX35, DMPK, DNAJB11, DNAJB12, DNAJB9, DNAJC3, DNAJC30,
DNASE1L1, DPF2, DR1, DTX3, DUSP28, DYRK1B, ECH1, EIF4E, ELAC2, ELP6, ENDOV, ENKD1, ENOSF1, EPN1, ERI1, ERMARD, ERP44, ESS2, ETFB, EXOC3, FAHD2A, FAHD2B, FAM234A, FAM3C, FBRSL1,
FBXL12, FBXL9P, FBXW4, FHIP1B, FIZ1, FKRP, FMC1, FN3KRP, FNDC3B, FRS3, GALT, GARS1, GNPTG, GPANK1, GPATCH3, GSTZ1, GTF2IRD2, GTF2IRD2B, H1-7, HACL2, HDAC2, HEXIM1, HEXIM2, HIF1A, HINT2,
HIRIP3, HM13, HMGCL, HSD17B8, HSP90B1, HSPA5, HSPD1, HSPH1, HYI, HYOU1, IDH3B, IFNAR1, IGSF8, ING5, IPMK, IQCN, IRF2BP1, IVD, IZUMO4, KAT5, KDELR2, KDM8, KIF22, KIF2A, KLC4,
KLHDC8B, KLHL26, KPNA2, KPNA3, L3MBTL1, LDB1, LDHD, LMAN1, LMF1, LRRC47, LYNX1, LYPLA1, LYRM9, MAF1, MAP2K7, MBLAC1, MCRS1, MEPCE, MFAP3, MIEF2, MINDY1, MKS1, MLST8, MLYCD, MOSPD3,
MROH7, MRPL10, MRPL2, MRPL54, MTFR1L, MTMR14, MTPN, MYL5, NAA50, NAGLU, NDUFA11, NDUFV1, NFKBIL1, NFYC, NICN1, NLRX1, NPEPL1, NRBP2, NRL, NUDCD1, NUDT16L1, NUFIP2, NUMA1, NUS1, OBSL1,
OGFOD1, OGFOD3, ORAI3, PACSIN3, PAOX, PCED1B, PCYT2, PDE6B, PDIA6, PEX11G, PEX14, PEX16, PGAP3, PHYHD1, PI4KB, PICK1, PIGG, PJVK, PLA2G4C, PMF1, PNPLA7, POMT1, PPA1, PPIL2, PPOX,
PPP1R3F, PPP6R2, PRMT7, PROB1, PRPF6, PRR22, PRRG1, PTCD1, PTP4A2, QKI, R3HCC1, RAB10, RAB11B, RAB1A, RAB27A, RAB40B, RAB40C, RABGGTA, RABL6, RAD23B, RCC1L, RILP, RNF208, ROGDI, RPE,
RPP21, RPP25L, RXRB, SAP30BP, SCAP, SEC23B, SEC24A, SEC24D, SGF29, SH2B1, SIRT3, SIVA1, SKOR1, SLC25A11, SLC25A42, SLC26A10P, SLC27A1, SLC2A11, SLC2A4RG, SLC35H1, SLC38A3, SNRNP35, SPAG7, SPCS2, SPCS3,
SPG7, SPRYD4, SPSB3, SPTBN4, SRPK1, SRPK3, SSH3, SSR1, SSR3, STK16, STT3A, SUOX, SURF1, SUV39H1, SWSAP1, TAB1, TAF13, TAF6L, TBC1D17, TCAP, TCF25, TEX264, TFG, TGFBR3L, THAP7,
TKFC, TMED10, TMED2, TMED7, TMEM143, TMEM18, TMEM53, TMEM80, TMEM8B, TMUB2, TNPO1, TOM1L2, TOR2A, TPM4, TRAM1, TRAPPC2L, TRAPPC6A, TRIM39, TRMO, TRMT2A, TRPT1, TSC2, TSLIG3C, TSNARE1, TSPOAP1,
TTC31, TTC36, TWF1, TXNRD2, U2AF1L4, UBE2K, UBL7, UBOX5, ULK1, UNKL, UPK3B, UQCC5, UROD, USP19, VPS11, VPS25, VPS39, VPS52, WDR13, WTIP, XAB2, XPOT, XRCC1, YES1, YJU2,
YWHAE, YWHAZ, ZBTB45, ZC3H4, ZDHHC12, ZER1, ZFPL1, ZNF282, ZNF316, ZNF414, ZNF444, ZNF446, ZNF497, ZNF500, ZNF512B, ZNF517, ZNF554, ZNF580, ZNF653, ZNF76, ZNF770, ZNF837, ZNF865, ZSWIM5

Transcription factor: ZNF784 (zinc finger protein 784)
